Organism: Arabidopsis thaliana
Source: Gene Ontology annotations
Aspect: biological process
Evidence codes: IBA biological aspect of ancestor; IGI genetic interaction; IMP mutant phenotype; ISS sequence or structural similarity

Genes annotated directly (11):
- SAUR28 (SAUR-like auxin-responsive protein family): involved in, ISS
- VPS45 (vacuolar protein sorting 45): involved in, IMP PMID:19251905
- AT5G47390 (myb-like transcription factor family protein): acts upstream of or within, IMP PMID:24806884
- TAP46 (2A phosphatase associated protein of 46 kD): involved in, IMP PMID:25399018
- GRP5 (glycine-rich protein 5): involved in, IMP PMID:19434422; IBA
- AT2G41225 (uncharacterized protein): acts upstream of or within, IGI with ARL PMID:25491177
- PLA2-BETA (phospholipase A2-beta): involved in, IMP PMID:12953106
- BIN4 (double-stranded DNA binding protein): acts upstream of or within, IMP PMID:18055605
- SAUR19 (SAUR-like auxin-responsive protein family): involved in, IMP PMID:22348445
- TOR (target of rapamycin): involved in, IMP PMID:21266656
- SAB (HYPERSENSITIVE TO PI STARVATION 4): involved in, IMP PMID:7867930

Genes annotated directly: involved in, IBA (5):
ARGOS, ARL, ORS1, RAPTOR1, RAPTOR2

Further genes annotated to more specific terms (7):
- AT1G79620 (Leucine-rich repeat protein kinase family protein)
- AT3G49720 (uncharacterized protein)
- CGR3 (uncharacterized protein)
- LUG (transcriptional corepressor LEUNIG)
- NRAMP2 (NRAMP metal ion transporter 2)
- SAL1 (SAL1 phosphatase-like protein)
- SPI (BEACH-DOMAIN HOMOLOG A1)

GO term: positive regulation of cell growth
Any process that activates or increases the frequency, rate, extent or direction of cell growth.
Identifier: GO:0030307
Synonyms: up regulation of cell growth; up-regulation of cell growth; upregulation of cell growth
Parent terms: is a regulation of cell growth; is a positive regulation of growth; is a positive regulation of cellular process
Regulates: positively regulates cell growth
Child terms with annotated genes: positive regulation of unidimensional cell growth (6); positive regulation of root hair elongation (1)
